Organism: Homo sapiens
Source: Enrichr library PFOCR Pathways 2023
Set type: genes read from a pathway figure of a published paper
Resource: https://pfocr.wikipathways.org/

Genes (9):
BAD, DEPTOR, GRB2, IGF1, IGF1R, IGFBP3, IRS2, MTOR, TSC2

Gene set: PMC6367275 F2
Study: PMC6367275
